positive regulation of ARF protein signal transduction (GO:0032014)
Mus musculus, miEAA, GO Annotations indirect mature

microRNAs (1):
mmu-miR-30d-5p
